Kinase: DDR1 (discoidin domain receptor tyrosine kinase 1)
Organism: Homo sapiens
Source: KEA3, The Kinase Library library
Content: substrates predicted from peptide-array kinase motifs

Predicted substrates (75):
- ACTB (actin beta)
- ACTG1 (actin gamma 1)
- ACTN1 (actinin alpha 1)
- ACTN2 (actinin alpha 2)
- ACTN4 (actinin alpha 4)
- AP2B1 (adaptor related protein complex 2 subunit beta 1)
- BCR (BCR activator of RhoGEF and GTPase)
- CCDC50 (coiled-coil domain containing 50)
- CLDN2 (claudin 2)
- COX6C (cytochrome c oxidase subunit 6C)
- DCTN4 (dynactin subunit 4)
- DDR1 (discoidin domain receptor tyrosine kinase 1)
- DHCR24 (24-dehydrocholesterol reductase)
- EHD2 (EH domain containing 2)
- EHD4 (EH domain containing 4)
- FKBP4 (FKBP prolyl isomerase 4)
- FRK (fyn related Src family tyrosine kinase)
- GAPDH (glyceraldehyde-3-phosphate dehydrogenase)
- GSTP1 (glutathione S-transferase pi 1)
- H2BC10 (H2B clustered histone 10)
- H2BC12 (H2B clustered histone 12)
- H2BC12L (H2B clustered histone 12 like)
- H2BC13 (H2B clustered histone 13)
- H2BC14 (H2B clustered histone 14)
- H2BC15 (H2B clustered histone 15)
- H2BC18 (H2B clustered histone 18)
- H2BC21 (H2B clustered histone 21)
- H2BC26 (H2B clustered histone 26)
- H2BC4 (H2B clustered histone 4)
- H2BC5 (H2B clustered histone 5)
- H2BC6 (H2B clustered histone 6)
- H2BC7 (H2B clustered histone 7)
- H2BC8 (H2B clustered histone 8)
- H2BC9 (H2B clustered histone 9)
- HCN4 (hyperpolarization activated cyclic nucleotide gated potassium channel 4)
- HDAC2 (histone deacetylase 2)
- HNRNPR (heterogeneous nuclear ribonucleoprotein R)
- HNRNPU (heterogeneous nuclear ribonucleoprotein U)
- INPP4B (inositol polyphosphate-4-phosphatase type II B)
- IRS1 (insulin receptor substrate 1)
- IRS4 (insulin receptor substrate 4)
- ITCH (itchy E3 ubiquitin protein ligase)
- JAK2 (Janus kinase 2)
- KCNJ2 (potassium inwardly rectifying channel subfamily J member 2)
- KCNN1 (potassium calcium-activated channel subfamily N member 1)
- LMBR1 (limb development membrane protein 1)
- LPP (LIM domain containing preferred translocation partner in lipoma)
- LRP1 (LDL receptor related protein 1)
- N4BP3 (NEDD4 binding protein 3)
- PADI2 (peptidyl arginine deiminase 2)
- PALMD (palmdelphin)
- PIK3C2A (phosphatidylinositol-4-phosphate 3-kinase catalytic subunit type 2 alpha)
- POTEE (POTE ankyrin domain family member E)
- PPP2CA (protein phosphatase 2 catalytic subunit alpha)
- PRNP (prion protein (Kanno blood group))
- PSMB4 (proteasome 20S subunit beta 4)
- PTPN11 (protein tyrosine phosphatase non-receptor type 11)
- RASA1 (RAS p21 protein activator 1)
- RNPS1 (RNA binding protein with serine rich domain 1)
- RPL31 (ribosomal protein L31)
- SDHA (succinate dehydrogenase complex flavoprotein subunit A)
- SIGLEC10 (sialic acid binding Ig like lectin 10)
- SNRNP70 (small nuclear ribonucleoprotein U1 subunit 70)
- STK3 (serine/threonine kinase 3)
- SYNCRIP (synaptotagmin binding cytoplasmic RNA interacting protein)
- TERB1 (telomere repeat binding bouquet formation protein 1)
- TJP1 (tight junction protein 1)
- TUBA1A (tubulin alpha 1a)
- TUBA1B (tubulin alpha 1b)
- TUBA1C (tubulin alpha 1c)
- TUBA4A (tubulin alpha 4a)
- TUBA8 (tubulin alpha 8)
- TUBGCP5 (tubulin gamma complex component 5)
- UBAP2L (ubiquitin associated protein 2 like)
- VAV1 (vav guanine nucleotide exchange factor 1)
